Term: leukocyte disease
Species: Homo sapiens
Database: DISEASES (Jensen lab), knowledge channel; confidence from 1 to 5
Description: A hematopoietic system disease that is located in white blood cells.
Identifier: DOID:9500
Synonyms: leukocyte disorder; leukocyte disorders
Parent terms: is a hematopoietic system disease
Child terms with annotated genes: phagocyte bactericidal dysfunction (9); mastocytosis (6); leukopenia (12); B-cell lymphoma (14); Leukocytosis (2); Eosinophilia (6)

Genes annotated directly: confidence 5, MedlinePlus (24):
AAMP, ASXL1, BRAF, CCND1, CSF3R, DNMT3A, ELANE, FCRL4, FGFR3, G6PC3, GFI1, HAX1, IRF4, JAGN1, KIT, LIG4, MAF, PWWP3A, RUNX1, SRSF2, TCIRG1, TET2, VPS45, WAS

Further genes annotated to more specific terms (24):
- CARD11 (caspase recruitment domain family member 11)
- RAG1 (recombination activating 1)
- RAG2 (recombination activating 2)
- USB1 (U6 snRNA biogenesis phosphodiesterase 1)
- DCLRE1C (DNA cross-link repair 1C)
- ORAI1 (ORAI calcium release-activated calcium modulator 1)
- NCF1 (neutrophil cytosolic factor 1)
- NCF4 (neutrophil cytosolic factor 4)
- IL7R (interleukin 7 receptor)
- B2M (beta-2-microglobulin)
- STIM1 (stromal interaction molecule 1)
- CYBC1 (cytochrome b-245 chaperone 1)
- CYBB (cytochrome b-245 beta chain)
- SAA2 (serum amyloid A2)
- NCF2 (neutrophil cytosolic factor 2)
- ZNF341 (zinc finger protein 341)
- LYST (lysosomal trafficking regulator)
- MYD88 (MYD88 innate immune signal transduction adaptor)
- SAA1 (serum amyloid A1)
- CXCR4 (C-X-C motif chemokine receptor 4)
- CYBA (cytochrome b-245 alpha chain)
- CLPB (ClpB family mitochondrial disaggregase)
- STAT3 (signal transducer and activator of transcription 3)
- MAGT1 (magnesium transporter 1)
